Ral protein signal transduction
Danio rerio, Gene Ontology annotations

An intracellular signaling cassette in which a small monomeric GTPase of the RaI subfamily relays a signal.

Identifier: GO:0032484
Parent terms: is a small GTPase-mediated signal transduction
Aspect: biological process
Evidence codes: IBA biological aspect of ancestor

Genes annotated directly (3):
- ralgapa2 (Ral GTPase activating protein catalytic subunit alpha 2): involved in, IBA
- nkiras1 (NFKB inhibitor interacting Ras-like 1): involved in, IBA
- nkiras2 (NFKB inhibitor interacting Ras-like 2): involved in, IBA
